Meier-Gorlin syndrome 6
Xenopus laevis, Alliance of Genome Resources disease annotations

A Meier-Gorlin syndrome that has material basis in heterozygous mutation in the GMNN gene on chromosome 6p22.

Identifier: DOID:0080517
Synonyms: GMNN-related condition; MGORS6
Parent terms: is a autosomal dominant disease; is a Meier-Gorlin syndrome
Evidence codes: IEA electronic annotation

Associated genes (2):
- gmnn.S (geminin, DNA replication inhibitor S homeolog): implicated via orthology, IEA based on GMNN (Hsa)
- gmnn.L (geminin, DNA replication inhibitor L homeolog): implicated via orthology, IEA based on GMNN (Hsa)
